Curated Gene Ontology annotations of one organism
Evidence codes: ISS sequence or structural similarity

host cell cytoplasm (cellular component, GO:0030430)
- Q66577 (Genome polyprotein): located in, ISS

host cell nucleus (cellular component, GO:0042025)
- Q66577: located in, ISS

ribonucleoside triphosphate phosphatase activity (molecular function, GO:0017111)
- Q66577: enables, ISS

positive stranded viral RNA replication (biological process, GO:0039690)
- Q66577: involved in, ISS

symbiont-mediated activation of host autophagy (biological process, GO:0039520)
- Q66577: involved in, ISS

symbiont-mediated suppression of host mRNA export from nucleus (biological process, GO:0039522)
- Q66577: involved in, ISS

symbiont-mediated suppression of host translation initiation (biological process, GO:0039606)
- Q66577: involved in, ISS

Organism: Echovirus 9 strain Barty
